GO term: SUMO activating enzyme complex
Species: Rattus norvegicus
Database: Gene Ontology annotations
Description: A conserved heterodimeric complex with SUMO activating enzyme activity.
Identifier: GO:0031510
Synonyms: SAE; SUMO E1 activator enzyme complex
Parent terms: is a nuclear protein-containing complex; is a catalytic complex
Aspect: cellular component
Evidence codes: IBA biological aspect of ancestor; IEA electronic annotation; ISO sequence orthology; ISS sequence or structural similarity

Genes annotated directly (2):
- Sae1 (SUMO1 activating enzyme subunit 1): part of, ISS; IBA; IEA; ISO
- Uba2 (ubiquitin-like modifier activating enzyme 2): part of, IBA; IEA; ISO
